transcription elongation-coupled chromatin remodeling
Candida albicans SC5314, Gene Ontology annotations

A chromatin remodeling process that reestablishes the chromatin structure following the passage of RNA polymerase II during transcription elongation, thus preventing cryptic transcription initiation.

Identifier: GO:0140673
Synonyms: co-transcriptional chromatin reassembly; euchromatin maintenance during transcription elongation; maintenance of chromatin integrity during transcription elongation by RNAPII; maintenance of transcriptionally active chromatin during transcription elongation; transcription elongation coupled chromatin remodeling; transcriptional elongation-coupled chromatin remodeling
Parent terms: is a chromatin remodeling; part of transcription elongation by RNA polymerase II
Aspect: biological process
Evidence codes: IEA electronic annotation

Genes annotated directly (3):
- SPT6 (chromatin-remodeling histone chaperone): acts upstream of or within, IEA
- SPT5 (transcription elongation factor): acts upstream of or within, IEA
- SPT4: acts upstream of or within, IEA
